retina development in camera-type eye
Macaca mulatta, Gene Ontology annotations

The process whose specific outcome is the progression of the retina over time, from its formation to the mature structure. The retina is the innermost layer or coating at the back of the eyeball, which is sensitive to light and in which the optic nerve terminates.

Identifier: GO:0060041
Synonyms: retina development in camera-style eye
Parent terms: is a animal gross anatomical part developmental process; part of camera-type eye development
Child terms with annotated genes: retinal pigment epithelium development (4); neural retina development (30); retina morphogenesis in camera-type eye (29); retina vasculature development in camera-type eye (8)
Aspect: biological process
Evidence codes: IBA biological aspect of ancestor; IEA electronic annotation; ISS sequence or structural similarity

Genes annotated directly (1):
- SOX9 (SRY-box transcription factor 9): involved in, ISS

Genes annotated directly: involved in, IBA (9):
PDE6A, PAX6, RD3, PAX4, PDE6B, SAXO6, A0A1D5QA68, LOC696443, CNGA3

Genes annotated directly: involved in, IEA (8):
CALB1, CHD7, SLC1A1, LHX1, DLL1, ZNF513, DCX, DCLK1

Further genes annotated to more specific terms (42):
- ACTL6A (actin like 6A)
- SAMD7 (sterile alpha motif domain containing 7)
- TFAP2B (transcription factor AP-2 beta)
- GPM6A (glycoprotein M6A)
- SMARCD3 (SWI/SNF related, matrix associated, actin dependent regulator of chromatin, subfamily d, member 3)
- RDH13 (retinol dehydrogenase 13)
- CRB1 (crumbs cell polarity complex component 1)
- ATOH7 (atonal bHLH transcription factor 7)
- PROX1 (prospero homeobox 1)
- NRL (neural retina leucine zipper)
- PTF1A (pancreas associated transcription factor 1a)
- TSPAN12 (tetraspanin 12)
- FZD4 (frizzled class receptor 4)
- RORB (RAR related orphan receptor B)
- MEGF11 (multiple EGF like domains 11)
- ZHX2 (zinc fingers and homeoboxes 2)
- CYP1B1 (cytochrome P450 family 1 subfamily B member 1)
- SMARCA4 (SWI/SNF related, matrix associated, actin dependent regulator of chromatin, subfamily a, member 4)
- COL4A1 (collagen type IV alpha 1 chain)
- HIPK1 (homeodomain interacting protein kinase 1)
- CLDN3 (claudin 3)
- MED1 (mediator complex subunit 1)
- TBC1D32 (TBC1 domain family member 32)
- ATP8A2 (ATPase phospholipid transporting 8A2)
- FOXN4 (forkhead box N4)
- CRB2 (crumbs cell polarity complex component 2)
- RBP4 (retinol binding protein 4)
- PTPRM (protein tyrosine phosphatase receptor type M)
- HIPK2 (homeodomain interacting protein kinase 2)
- ACVRL1 (activin A receptor like type 1)
- TGFB2 (transforming growth factor beta 2)
- RS1 (retinoschisin 1)
- BMPR2 (bone morphogenetic protein receptor type 2)
- THY1 (Thy-1 cell surface antigen)
- SDK2 (sidekick cell adhesion molecule 2)
- PROX2 (prospero homeobox 2)
- LRP5 (LDL receptor related protein 5)
- CLDN19 (claudin 19)
- PDGFRB (platelet derived growth factor receptor beta)
- PROM1 (prominin 1)
- PDGFRA (platelet derived growth factor receptor alpha)
- NEUROD1 (neuronal differentiation 1)
